Organism: Homo sapiens
Source: Harmonizome dataset CTD Gene-Chemical Interactions
Set type: chemical
Association: gene-chemical associations by manual literature curation
Measurement: association by literature curation

Genes (7):
- AKR1B1 (aldo-keto reductase family 1 member B)
- AKR1C1 (aldo-keto reductase family 1 member C1)
- AKR1C2 (aldo-keto reductase family 1 member C2)
- AKR1C3 (aldo-keto reductase family 1 member C3)
- AKR7A2 (aldo-keto reductase family 7 member A2)
- AKR7A3 (aldo-keto reductase family 7 member A3)
- NQO1 (NAD(P)H quinone dehydrogenase 1)

Gene list: 4-hydroxyequilenin-o-quinone
Link: http://ctdbase.org/detail.go?type=chem&acc=C117714
